# Septate junction

Organism: Homo sapiens
Source: Enrichr library Jensen COMPARTMENTS
Set type: proteins located in a subcellular compartment
Resource: http://compartments.jensenlab.org/

Genes (54):
- ADD2 (adducin 2)
- ADSL (adenylosuccinate lyase)
- ARHGEF7 (Rho guanine nucleotide exchange factor 7)
- ATOH7 (atonal bHLH transcription factor 7)
- ATP1A2 (ATPase Na+/K+ transporting subunit alpha 2)
- ATP1A3 (ATPase Na+/K+ transporting subunit alpha 3)
- BCHE (butyrylcholinesterase)
- BCL2A1 (BCL2 related protein A1)
- CADM1 (cell adhesion molecule 1)
- CD59 (CD59 molecule (CD59 blood group))
- CDK12 (cyclin dependent kinase 12)
- CNTNAP1 (contactin associated protein 1)
- CRNKL1 (crooked neck pre-mRNA splicing factor 1)
- CSN2 (casein beta)
- CTSC (cathepsin C)
- DLG1 (discs large MAGUK scaffold protein 1)
- DLG2 (discs large MAGUK scaffold protein 2)
- DLG4 (discs large MAGUK scaffold protein 4)
- DNM2 (dynamin 2)
- EPB41 (erythrocyte membrane protein band 4.1)
- EZR (ezrin)
- F11R (F11 receptor)
- GNAO1 (G protein subunit alpha o1)
- GUK1 (guanylate kinase 1)
- GYPC (glycophorin C (Gerbich blood group))
- HBEGF (heparin binding EGF like growth factor)
- HEPACAM (hepatic and glial cell adhesion molecule)
- KCNQ4 (potassium voltage-gated channel subfamily Q member 4)
- MARCHF7 (membrane associated ring-CH-type finger 7)
- MELTF (melanotransferrin)
- MIP (major intrinsic protein of lens fiber)
- MPDZ (multiple PDZ domain crumbs cell polarity complex component)
- MPP2 (MAGUK p55 scaffold protein 2)
- MSN (moesin)
- NEXN (nexilin F-actin binding protein)
- NFASC (neurofascin)
- NLGN3 (neuroligin 3)
- OCLN (occludin)
- PALS2 (protein associated with LIN7 2, MAGUK p55 family member)
- PDCD10 (programmed cell death 10)
- PRPF40A (pre-mRNA processing factor 40A)
- PTPN13 (protein tyrosine phosphatase non-receptor type 13)
- RAB5A (RAB5A, member RAS oncogene family)
- RDX (radixin)
- SCRIB (scribble planar cell polarity protein)
- SLAMF1 (signaling lymphocytic activation molecule family member 1)
- SLC4A8 (solute carrier family 4 member 8)
- SRSF2 (serine and arginine rich splicing factor 2)
- TJP1 (tight junction protein 1)
- TJP2 (tight junction protein 2)
- TJP3 (tight junction protein 3)
- TSPAN4 (tetraspanin 4)
- WWC1 (WW and C2 domain containing 1)
- XK (X-linked Kx blood group antigen, Kell and VPS13A binding protein)
